Compound: caffeine
Species: Rattus norvegicus
Database: DrugCentral

Targets (4):
- Adora2a (adenosine A2a receptor): pKi 5.03; gpcr
- Adora2b (adenosine A2B receptor): pKi 4.57; gpcr
- Adora1 (adenosine A1 receptor): pKi 4.77; gpcr
- Adora3 (adenosine A3 receptor): pKi 4.22; gpcr
